# hydroxypyruvate reductase [NAD(P)H] activity

Organism: Aspergillus nidulans FGSC A4
Source: Gene Ontology annotations
Aspect: molecular function
Evidence codes: IBA biological aspect of ancestor

Catalysis of the reaction: (R)-glycerate + NAD(P)+ = 3-hydroxypyruvate + NAD(P)H + H+.

Genes annotated directly: enables, IBA (7):
- ANIA_00775 (D-mandelate dehydrogenase-like dehydrogenase)
- ANIA_01563 (D-isomer specific 2-hydroxyacid dehydrogenase family protein)
- ANIA_05030 (D-mandelate dehydrogenase-like dehydrogenase)
- ANIA_05534 (D-mandelate dehydrogenase-like dehydrogenase)
- ANIA_07663 (D-mandelate dehydrogenase-like dehydrogenase)
- ANIA_07934 (uncharacterized protein)
- ANIA_10668 (uncharacterized protein)

Identifier: GO:0016618
Parent terms: is a oxidoreductase activity, acting on the CH-OH group of donors, NAD or NADP as acceptor
